FAM132B
Homo sapiens, miEAA, NPInter mature

microRNAs (2):
- hsa-miR-22-3p
- hsa-miR-532-3p
